GO term: ferritin receptor activity
Species: Homo sapiens
Database: Gene Ontology annotations
Description: Combining with ferritin, and delivering ferritin into the cell via endocytosis.
Identifier: GO:0070287
Synonyms: ferritin complex receptor activity
Parent terms: is a cargo receptor activity
Aspect: molecular function
Evidence codes: IBA biological aspect of ancestor; IEA electronic annotation; ISS sequence or structural similarity

Genes annotated directly (1):
- SCARA5 (scavenger receptor class A member 5): enables, IEA; ISS; IBA
